Phlebitis
Homo sapiens, Harmonizome dataset DISEASES Text-mining Gene-Disease Association Evidence Scores 2025

A vein disease that is characterized by inflammation of a vein. (Human Disease Ontology, DOID_864)

Set type: disease
Association: gene-disease associations from automated text-mining of biomedical literature
Measurement: association by text-mining

Genes (278):
CRP, F2, SERPINC1, F3, ALB, GPT, IL6, CD4, TNF, SDC1, VWF, PLG, IL1B, F8, PRTN3, MTHFR, SELP, ACE, F7, ALAS1, IL10, INS, PLAT, IFNG, MPO,
GPT2, PF4, CD8A, IL4, CSF3, CYP3A4, IL1A, ANXA11, CXCL8, APOH, THBD, SERPINE1, ALK, CEACAM5, CD68, IFNA1, IL5, IL13, CD34, TGFB1, ICAM1, SELE, SLAMF7, CD1E, CD1A,
CD1B, F10, IL2, CD38, EPO, CD1C, F9, C3, JAK2, ATP12A, ATP4A, VCAM1, AFP, TLR4, CR2, IL17A, CKMT2, CKMT1B, CKB, CKM, ADAMTS13, CA2, IFNA2, IFNA13, IFNA4,
IFNA16, IFNA8, IFNA10, PPOX, IFNA7, IFNA21, IFNA14, IFNA6, IFNA5, PF4V1, ELN, CD1D, LTF, IFNA17, TFPI, ESR1, C4A, PIK3C2A, CD19, FGA, KNG1, HLA-B, PECAM1, HMBS, ACE2,
PPIG, CSF2, CPOX, F11, CCL2, BCL2, TRIM21, CYP2C9, PTPRC, FN1, AVP, MMP9, PIK3CA, MB, KIT, CYP2C19, CLEC1B, C11orf65, AKT1, ASPG, HLA-DRB1, FIP1L1, NPPB, PROS1, CD27,
UBR2, HP, TNFSF13B, SERPIND1, OXT, CTRB1, GNRH1, TLR2, PXDNL, PXDN, GP1BA, TP53, CTRB2, PGR, SPINK1, SERPINF2, AGGF1, SELL, ITGA2B, SERPINA1, KRT7, ADA, PDPN, F5, TAC1,
GP6, NCAM1, PROCR, TNFRSF8, LEAP2, EDN1, MMP2, AGT, CXCL10, ERBB2, POMC, REN, MMP3, THPO, KRAS, CTNNB1, CCL5, TTC16, MTOR, FGF2, FOXP3, P2RY12, CCL4, ALAD, CPB2,
HMOX1, MUC1, MYD88, IL12RB2, FCRL3, CASP3, JUN, TTR, UBAC1, CD207, FUT4, CCL3, PRF1, FGF7, GCG, SSB, SELPLG, GTPBP1, ERAP1, IL18, B2M, EGFR, CD163, IGF1, PIK3CG,
STAT3, TACR1, TIMP1, NFKB1, IL33, CYP51A1, PRSS1, EGF, PLA2R1, MMP1, PIK3CB, PTH, A2M, CTLA4, TLR3, KLRC4, PIK3CD, ENO1, CYP2C18, SST, KLK3, SLC15A2, FECH, ELANE, MME,
ACR, ORM2, FGF5, CD79A, ORM1, PTGS2, ANO1, ANXA5, HPX, IL23R, IL22, CXCR5, MMP8, FCGR2A, FGF3, CYP2D6, FGF16, FGF10, CD274, KDR, VTN, FGF17, RBP7, VIM, ITGB2,
PPBP, FGF22, BRAF, CALB2, LGALS3, FGF6, CCL11, PIGA, PDGFRA, FGF20, PLAU, FGF18, NELFCD, FGF4, CD5, CD40LG, GBP5, TLR7, IFNB1, CYP19A1, FGF9, MEFV, ALAS2, FGF8, MYOM2,
C4B, UBA1, HAMP
